Gene list: MITOGEN-ACTIVATED PROTEIN KINASE INHIBITOR
Species: Homo sapiens
Database: Harmonizome dataset DGIdb Drug Targets 2026
Link: https://dgidb.org/results?searchType=drug&searchTerms=MITOGEN-ACTIVATED PROTEIN KINASE INHIBITOR
Set type: drug
Association: protein-drug associations by data aggregation and curation
Measurement: association by data aggregation

Genes (7):
- AGER (advanced glycosylation end-product specific receptor)
- FOS (Fos proto-oncogene, AP-1 transcription factor subunit)
- CDKN1A (cyclin dependent kinase inhibitor 1A)
- CCND1 (cyclin D1)
- DDIT3 (DNA damage inducible transcript 3)
- IL1B (interleukin 1 beta)
- NFE2L2 (NFE2 like bZIP transcription factor 2)
